StemCell_Osada05_129genes
Homo sapiens, GeneSigDB

TABLE 1. List of genes induced over fourfold by TAp63y in 293 inducible cellsa a The references for known target genes are as follows: ACTA2 (4)  DDR1 (33  38)  FDXR (16  23)  IL4R (40)  ITGA3 (22)  JAG2 (39)  MDM2 (19)  PIG3 (5  36)  PRODH (27)  PTGES (36)  PUMA (58)  S100A2 (50)  SCYD1 (46)  SERPINB5 (61)  SFN (15)  TAP1 (60)  TP53AP1 (49)  and WAF1 (10). Italicized accession numbers indicate genes that have been previously reported as p53  p63  and/or p73 target genes.

Tissue: Stem Cell
Study organism: Human
Platform: affy_HG-U95A
Source paper: PMID 15988020, Table11

Genes (128):
- ABCB6 (ATP binding cassette subfamily B member 6 (LAN blood group))
- ACTA2 (actin alpha 2, smooth muscle)
- ADRB2 (adrenoceptor beta 2)
- AHNAK (AHNAK nucleoprotein)
- AHNAK2 (AHNAK nucleoprotein 2)
- ALDH1A3 (aldehyde dehydrogenase 1 family member A3)
- AMPH (amphiphysin)
- ANXA8L1 (annexin A8 like 1)
- ARID5A (AT-rich interaction domain 5A)
- ARL4C (ARF like GTPase 4C)
- AXL (AXL receptor tyrosine kinase)
- BBC3 (BCL2 binding component 3)
- BIK (BCL2 interacting killer)
- C1orf21 (chromosome 1 open reading frame 21)
- C4A (complement C4A (Chido/Rodgers blood group))
- CD70 (CD70 molecule)
- CDC42EP4 (CDC42 effector protein 4)
- CDH3 (cadherin 3)
- CDKN1A (cyclin dependent kinase inhibitor 1A)
- CEL (carboxyl ester lipase)
- CEP170B (centrosomal protein 170B)
- CFLAR (CASP8 and FADD like apoptosis regulator)
- COL13A1 (collagen type XIII alpha 1 chain)
- COL17A1 (collagen type XVII alpha 1 chain)
- CRIP2 (cysteine rich protein 2)
- CSPG4 (chondroitin sulfate proteoglycan 4)
- CTNNBIP1 (catenin beta interacting protein 1)
- CUL9 (cullin 9)
- CX3CL1 (C-X3-C motif chemokine ligand 1)
- DDR1 (discoidin domain receptor tyrosine kinase 1)
- DEPP1 (DEPP autophagy regulator 1)
- DFFB (DNA fragmentation factor subunit beta)
- DHRS3 (dehydrogenase/reductase 3)
- DST (dystonin)
- DYRK2 (dual specificity tyrosine phosphorylation regulated kinase 2)
- EFNA1 (ephrin A1)
- EPHB3 (EPH receptor B3)
- EVPL (envoplakin)
- FDXR (ferredoxin reductase)
- FEZ1 (fasciculation and elongation protein zeta 1)
- FGF1 (fibroblast growth factor 1)
- FGFR2 (fibroblast growth factor receptor 2)
- FOXF1 (forkhead box F1)
- FUS (FUS DNA/RNA binding protein)
- FXYD2 (FXYD domain containing ion transport regulator 2)
- GAMT (guanidinoacetate N-methyltransferase)
- GAS2L1 (growth arrest specific 2 like 1)
- GAS6 (growth arrest specific 6)
- GATA2 (GATA binding protein 2)
- GDF15 (growth differentiation factor 15)
- GGT1 (gamma-glutamyltransferase 1)
- GGT2P (gamma-glutamyltransferase 2, pseudogene)
- GLS2 (glutaminase 2)
- GPRC5B (G protein-coupled receptor class C group 5 member B)
- GRAMD4 (GRAM domain containing 4)
- GRIN2C (glutamate ionotropic receptor NMDA type subunit 2C)
- GRN (granulin precursor)
- HSD17B1 (hydroxysteroid 17-beta dehydrogenase 1)
- HSPG2 (heparan sulfate proteoglycan 2)
- IGFBP7 (insulin like growth factor binding protein 7)
- IL4R (interleukin 4 receptor)
- INPP5D (inositol polyphosphate-5-phosphatase D)
- IPO13 (importin 13)
- IRF1 (interferon regulatory factor 1)
- ITGA2B (integrin subunit alpha 2b)
- ITGA3 (integrin subunit alpha 3)
- ITGB2 (integrin subunit beta 2)
- ITPKC (inositol-trisphosphate 3-kinase C)
- JAG2 (jagged canonical Notch ligand 2)
- JUNB (JunB proto-oncogene, AP-1 transcription factor subunit)
- KCNK3 (potassium two pore domain channel subfamily K member 3)
- LAMP3 (lysosome associated membrane protein 3)
- LCAT (lecithin-cholesterol acyltransferase)
- MAST4 (microtubule associated serine/threonine kinase family member 4)
- MDM2 (MDM2 proto-oncogene)
- MERTK (MER proto-oncogene, tyrosine kinase)
- MFHAS1 (multifunctional ROCO family signaling regulator 1)
- MN1 (MN1 proto-oncogene, transcriptional regulator)
- MYOM2 (myomesin 2)
- MYRF (myelin regulatory factor)
- NEFM (neurofilament medium chain)
- NGFR (nerve growth factor receptor)
- NOTCH3 (notch receptor 3)
- NPTXR (neuronal pentraxin receptor)
- NRCAM (neuronal cell adhesion molecule)
- NT5E (5'-nucleotidase ecto)
- NUPR1 (nuclear protein 1, transcriptional regulator)
- PDLIM7 (PDZ and LIM domain 7)
- PDPN (podoplanin)
- PGF (placental growth factor)
- PLAT (plasminogen activator, tissue type)
- PLLP (plasmolipin)
- POU3F1 (POU class 3 homeobox 1)
- PPL (periplakin)
- PRICKLE3 (prickle planar cell polarity protein 3)
- PROCR (protein C receptor)
- PRODH (proline dehydrogenase 1)
- PTGES (prostaglandin E synthase)
- PTPN3 (protein tyrosine phosphatase non-receptor type 3)
- PTX3 (pentraxin 3)
- RALGPS1 (Ral GEF with PH domain and SH3 binding motif 1)
- RAP1GAP (RAP1 GTPase activating protein)
- RHOB (ras homolog family member B)
- RHOC (ras homolog family member C)
- S100A2 (S100 calcium binding protein A2)
- SDC1 (syndecan 1)
- SECTM1 (secreted and transmembrane 1)
- SEPTIN5 (septin 5)
- SERPINB5 (serpin family B member 5)
- SFN (stratifin)
- SMARCD3 (SWI/SNF related BAF chromatin remodeling complex subunit D3)
- SNCG (synuclein gamma)
- SORL1 (sortilin related receptor 1)
- SP110 (SP110 nuclear body protein)
- SRGAP3 (SLIT-ROBO Rho GTPase activating protein 3)
- STAR (steroidogenic acute regulatory protein)
- STX6 (syntaxin 6)
- TAP1 (transporter 1, ATP binding cassette subfamily B member)
- TBXT (T-box transcription factor T)
- TNNC2 (troponin C2, fast skeletal type)
- TOB2 (transducer of ERBB2, 2)
- TP53I3 (tumor protein p53 inducible protein 3)
- TRIOBP (TRIO and F-actin binding protein)
- TSPAN4 (tetraspanin 4)
- VPS26C (VPS26 endosomal protein sorting factor C)
- VSNL1 (visinin like 1)
- WNT4 (Wnt family member 4)
- ZP3 (zona pellucida glycoprotein 3)
